Disease: spermatogenic failure 3
Species: Drosophila melanogaster
Database: Alliance of Genome Resources disease annotations
Description: A spermatogenic failure that is characterized by autosomal dominant inheritance of nonobstructive asthenozoospermia that has material basis in heterozygous mutation in the SLC26A8 gene on chromosome 6p21.
Identifier: DOID:0070168
Synonyms: non-obstructive azoospermia; nonobstructive azoospermia; SPGF3
Parent terms: is a autosomal dominant disease; is a spermatogenic failure; is a azoospermia
Evidence codes: IEA electronic annotation

Associated genes (2):
- B52 (B52): implicated via orthology, IEA based on SRSF6 (Hsa)
- Prestin (prestin): implicated via orthology, IEA based on SLC26A8 (Hsa)
